Organism: Bos taurus
Source: Gene Ontology annotations
Aspect: biological process
Evidence codes: IBA biological aspect of ancestor; IEA electronic annotation

Genes annotated directly (3):
- HAVCR2 (hepatitis A virus cellular receptor 2): involved in, IBA
- TLR7 (toll like receptor 7): involved in, IEA
- UNC93B1 (unc-93 homolog B1, TLR signaling regulator): involved in, IBA; IEA

GO term: toll-like receptor 7 signaling pathway
The series of molecular signals initiated by a ligand binding to the endolysosomal toll-like receptor 7.
Identifier: GO:0034154
Synonyms: TLR7 signaling pathway; toll-like receptor 7 signalling pathway
Parent terms: is a endolysosomal toll-like receptor signaling pathway
